Organism: Homo sapiens
Source: Harmonizome dataset Pathway Commons Protein-Protein Interactions
Set type: interacting protein
Association: protein-protein associations from low-throughput or high-throughput protein-protein interaction data
Measurement: association by data aggregation

Genes (29):
- ZBTB38 (zinc finger and BTB domain containing 38)
- TRAPPC8 (trafficking protein particle complex subunit 8)
- HLA-E (major histocompatibility complex, class I, E)
- TRAPPC1 (trafficking protein particle complex subunit 1)
- CLIC2 (CLIC family member 2)
- TRAPPC4 (trafficking protein particle complex subunit 4)
- TRAPPC9 (trafficking protein particle complex subunit 9)
- TRAPPC5 (trafficking protein particle complex subunit 5)
- RAB3IP (RAB3A interacting protein)
- TRAPPC6A (trafficking protein particle complex subunit 6A)
- JOSD2 (Josephin domain containing 2)
- UBC (ubiquitin C)
- TRAPPC10 (trafficking protein particle complex subunit 10)
- TRAPPC3L (trafficking protein particle complex subunit 3L)
- CLIC1 (CLIC family member 1)
- TRAPPC2L (trafficking protein particle complex subunit 2L)
- EIF3C (eukaryotic translation initiation factor 3 subunit C)
- TRAPPC6B (trafficking protein particle complex subunit 6B)
- TRAPPC11 (trafficking protein particle complex subunit 11)
- HSPA1B (heat shock protein family A (Hsp70) member 1B)
- PYGM (glycogen phosphorylase, muscle associated)
- TRAPPC12 (trafficking protein particle complex subunit 12)
- ELAVL1 (ELAV like RNA binding protein 1)
- REPS1 (RALBP1 associated Eps domain containing 1)
- ENO3 (enolase 3)
- TMEM102 (transmembrane protein 102)
- TRAPPC3 (trafficking protein particle complex subunit 3)
- ABRA (actin binding Rho activating protein)
- ENO1 (enolase 1)

Gene set: TRAPPC2
trafficking protein particle complex 2. The protein encoded by this gene is thought to be part of a large multi-subunit complex involved in the targeting and fusion of endoplasmic reticulum-to-Golgi transport vesicles with their acceptor compartment. In addition, the encoded protein can bind c-myc promoter-binding protein 1 and block its transcriptional repression capability. Mutations in this gene are a cause of spondyloepiphyseal dysplasia tarda (SEDT). A processed pseudogene of this gene is located on chromosome 19, and other pseudogenes are found on chromosomes 8 and Y. Alternatively spliced transcript variants have been found for this gene. [provided by RefSeq, Mar 2010] (NCBI Entrez Gene Database, 6399)
Link: http://www.ncbi.nlm.nih.gov/gene/6399
